APOD
Homo sapiens, miEAA, NPInter mature

microRNAs (14):
- hsa-miR-1184
- hsa-miR-1301-3p
- hsa-miR-194-5p
- hsa-miR-214-3p
- hsa-miR-216b-5p
- hsa-miR-4253
- hsa-miR-450b-3p
- hsa-miR-507
- hsa-miR-509-3-5p
- hsa-miR-557
- hsa-miR-621
- hsa-miR-646
- hsa-miR-761
- hsa-miR-890
